HP_2_4_TOE_SYNDACTYLY
Homo sapiens, MSigDB 2026.2.Hs, Human Phenotype Ontology

2-4 toe syndactyly. Syndactyly with fusion of toes two to four. [https://orcid.org/0009-0006-4530-3154]

Exact source: HP:0010714

Members (5):
- IFT43 (intraflagellar transport 43)
- PIK3CA (phosphatidylinositol-4,5-bisphosphate 3-kinase catalytic subunit alpha)
- CKAP2L (cytoskeleton associated protein 2L)
- LEF1 (lymphoid enhancer binding factor 1)
- KDM6B (lysine demethylase 6B)
